resistance to chemicals: increased (suramin sodium)
Saccharomyces cerevisiae S288C, Saccharomyces Genome Database phenotype annotations

Parent terms: is a resistance to chemicals: increased

Genes whose perturbation gives this phenotype (1):
- SEC53 (phosphomannomutase SEC53): reduction of function, classical genetics PMID:30530630
